Organism: Mus musculus
Source: Rat Genome Database disease ontology annotations
Evidence codes: IAGP association of genotype and phenotype; ISO sequence orthology

Genes annotated directly (40):
- Apex1 (apurinic/apyrimidinic endonuclease 1): susceptibility, ISO PMID:15887293
- Bmp2 (bone morphogenetic protein 2): ISO from ClinVar PMID:25741868
- Btd (biotinidase): ISO from ClinVar PMID:10206677
- Carm1 (coactivator-associated arginine methyltransferase 1): ISO from ClinVar PMID:25741868
- Ccl2 (C-C motif chemokine ligand 2): ISO from CTD PMID:16596675
- Cfl1 (cofilin 1, non-muscle): ISO from CTD PMID:17352815
- Chka (choline kinase alpha): ISO from CTD PMID:17184542
- Crebbp (CREB binding protein): ISO from ClinVar PMID:25741868
- Cyp26a1 (cytochrome P450, family 26, subfamily a, polypeptide 1): IAGP PMID:11953746
- Fgfr2 (fibroblast growth factor receptor 2): ISO from CTD PMID:9605588
- Fkbp8 (FK506 binding protein 8): IAGP from MouseDO
- Foxp1 (forkhead box P1): ISO from ClinVar PMID:28492532
- Gli1 (GLI-Kruppel family member GLI1): ISO PMID:26446020
- Gli2 (GLI-Kruppel family member GLI2): ISO PMID:26446020
- Gnb2 (guanine nucleotide binding protein (G protein), beta 2): ISO from ClinVar PMID:25741868
- Haao (3-hydroxyanthranilate 3,4-dioxygenase): ISO from ClinVar PMID:25741868
- Hdac2 (histone deacetylase 2): ISO from ClinVar PMID:11302704
- Kif1a (kinesin family member 1A): ISO from ClinVar PMID:25741868
- Mthfd1 (methylenetetrahydrofolate dehydrogenase (NADP+ dependent), methenyltetrahydrofolate cyclohydrolase, formyltetrahydrofolate synthase): ISO PMID:9611072
- Mthfr (methylenetetrahydrofolate reductase): ISO from CTD PMID:27713094 | severity, ISO PMID:12797455 | susceptibility, ISO PMID:10791559
- Mtr (5-methyltetrahydrofolate-homocysteine methyltransferase): ISO PMID:12375236
- Mtrr (5-methyltetrahydrofolate-homocysteine methyltransferase reductase): ISO PMID:12375236 | susceptibility, ISO PMID:12590188
- Nadsyn1 (NAD synthetase 1): ISO from ClinVar PMID:25741868
- Nkx2-9 (NK2 homeobox 9): ISO from OMIA PMID:1641930
- Ogt (O-linked N-acetylglucosamine (GlcNAc) transferase (UDP-N-acetylglucosamine:polypeptide-N-acetylglucosaminyl transferase)): ISO from ClinVar PMID:25741868
- Pax3 (paired box 3): ISO from CTD PMID:12854658
- Pcmt1 (protein-L-isoaspartate (D-aspartate) O-methyltransferase 1): ISO from CTD PMID:16256389
- Pcyt1a (phosphate cytidylyltransferase 1, choline, alpha isoform): ISO from CTD PMID:17184542
- Pdgfra (platelet derived growth factor receptor, alpha polypeptide): ISO from CTD PMID:11023856
- Pon1 (paraoxonase 1): ISO from CTD PMID:21031563
- Ptch1 (patched 1): ISO PMID:26446020
- Ptpn11 (protein tyrosine phosphatase, non-receptor type 11): ISO from ClinVar PMID:11992261
- Rnf2 (ring finger protein 2): ISO PMID:20515739
- Scn1a (sodium channel, voltage-gated, type I, alpha): ISO from ClinVar PMID:14738421
- Scn2a (sodium channel, voltage-gated, type II, alpha): ISO from ClinVar PMID:25741868
- Slc25a1 (solute carrier family 25 (mitochondrial carrier, citrate transporter), member 1): ISO from ClinVar PMID:23393310
- Suz12 (SUZ12 polycomb repressive complex 2 subunit): ISO PMID:20515739
- Txn2 (thioredoxin 2): ISO from CTD PMID:19165900
- Vangl2 (VANGL planar cell polarity 2): ISO from CTD PMID:21404367
- Zfp469 (zinc finger protein 469): ISO from ClinVar PMID:25741868

Shown not to apply (1):
- Mthfr : no association, ISO PMID:15022402

Further genes annotated to more specific terms (32):
- Ubr5 (ubiquitin protein ligase E3 component n-recognin 5)
- Dlc1 (deleted in liver cancer 1)
- Runx1 (runt related transcription factor 1)
- Hecw2 (HECT, C2 and WW domain containing E3 ubiquitin protein ligase 2)
- Vangl1 (VANGL planar cell polarity 1)
- Camta1 (calmodulin binding transcription activator 1)
- Slc2a1 (solute carrier family 2 (facilitated glucose transporter), member 1)
- Itgb1 (integrin beta 1 (fibronectin receptor beta))
- Zbtb16 (zinc finger and BTB domain containing 16)
- Sod1 (superoxide dismutase 1, soluble)
- Aldh1a2 (aldehyde dehydrogenase family 1, subfamily A2)
- Notch3 (notch 3)
- Actl6a (actin-like 6A)
- Myo15a (myosin XVA)
- Med13l (mediator complex subunit 13-like)
- Braf (B-Raf proto-oncogene, serine/threonine kinase)
- Pde6a (phosphodiesterase 6A, cGMP-specific, rod, alpha)
- Pik3r1 (phosphoinositide-3-kinase regulatory subunit 1)
- Efemp1 (epidermal growth factor-containing fibulin-like extracellular matrix protein 1)
- Wbp11 (WW domain binding protein 11)
- Leo1 (Leo1, Paf1/RNA polymerase II complex component)
- Actl6b (actin-like 6B)
- Chchd10 (coiled-coil-helix-coiled-coil-helix domain containing 10)
- Sod2 (superoxide dismutase 2, mitochondrial)
- Tuba1a (tubulin, alpha 1A)
- Slc6a3 (solute carrier family 6 (neurotransmitter transporter, dopamine), member 3)
- Apaf1 (apoptotic peptidase activating factor 1)
- Cdx2 (caudal type homeobox 2)
- Pcsk5 (proprotein convertase subtilisin/kexin type 5)
- Ryr1 (ryanodine receptor 1, skeletal muscle)
- Chrna7 (cholinergic receptor, nicotinic, alpha polypeptide 7)
- Gfap (glial fibrillary acidic protein)

Disease: spina bifida
A neural tube defect that is characterized by incomplete closing of the spine and membranes around the spinal cord during early development.
Identifier: DOID:0080016
Synonyms: cleft spine; open spine; rachischises; rachischisis; schistorrhachis; Spina Bifidas
Parent terms: is a neural tube defect
Child terms with annotated genes: myelomeningocele (11); spina bifida occulta (13); meningocele (6); Spina Bifida Cystica (5)
